Set: protein-DNA complex disassembly
Species: Homo sapiens
Database: Harmonizome dataset GO Biological Process Annotations 2023
Description: The disaggregation of a protein-DNA complex into its constituent components. (Gene Ontology, GO_0032986)
Link: http://amigo.geneontology.org/amigo/term/GO_0032986
Set type: biological process
Association: gene-biological process associations from curated gene annotations
Measurement: association by literature curation

Genes (21):
- ARID1A (AT-rich interaction domain 1A)
- ARID2 (AT-rich interaction domain 2)
- GRWD1 (glutamate rich WD repeat containing 1)
- H2AC25 (H2A clustered histone 25)
- H2BC1 (H2B clustered histone 1)
- HMGA1 (high mobility group AT-hook 1)
- MYC (MYC proto-oncogene, bHLH transcription factor)
- NFE2 (nuclear factor, erythroid 2)
- RPL17 (ribosomal protein L17)
- SET (SET nuclear proto-oncogene)
- SMARCA4 (SWI/SNF related BAF chromatin remodeling complex subunit ATPase 4)
- SMARCB1 (SWI/SNF related BAF chromatin remodeling complex subunit B1)
- SMARCC1 (SWI/SNF related BAF chromatin remodeling complex subunit C1)
- SMARCC2 (SWI/SNF related BAF chromatin remodeling complex subunit C2)
- SMARCD1 (SWI/SNF related BAF chromatin remodeling complex subunit D1)
- SMARCD2 (SWI/SNF related BAF chromatin remodeling complex subunit D2)
- SMARCD3 (SWI/SNF related BAF chromatin remodeling complex subunit D3)
- SMARCE1 (SWI/SNF related BAF chromatin remodeling complex subunit E1)
- SSRP1 (structure specific recognition protein 1)
- SUPT16H (SPT16 homolog, facilitates chromatin remodeling subunit)
- TNP1 (transition protein 1)
